negative regulation of epithelial cell differentiation
Homo sapiens, Gene Ontology annotations

Any process that stops, prevents, or reduces the frequency, rate or extent of epithelial cell differentiation.

Identifier: GO:0030857
Synonyms: down regulation of epithelial cell differentiation; down-regulation of epithelial cell differentiation; downregulation of epithelial cell differentiation
Parent terms: is a regulation of epithelial cell differentiation; is a negative regulation of cell differentiation
Regulates: negatively regulates epithelial cell differentiation
Child terms with annotated genes: inhibition of neuroepithelial cell differentiation (1); negative regulation of endothelial cell differentiation (12); negative regulation of epidermal cell differentiation (10); negative regulation of lung ciliated cell differentiation (1); negative regulation of lens fiber cell differentiation (6); negative regulation of intestinal epithelial cell development (1); negative regulation of epithelial cell differentiation involved in kidney development (3); negative regulation of enteroendocrine cell differentiation (2)
Aspect: biological process
Evidence codes: IDA direct assay; IEA electronic annotation; IMP mutant phenotype; ISS sequence or structural similarity

Genes annotated directly (8):
- CAV1 (caveolin 1): involved in, ISS
- DLL1 (delta like canonical Notch ligand 1): involved in, ISS; IEA
- IFNG (interferon gamma): involved in, ISS
- KRT15 (keratin 15): involved in, IDA PMID:41511042
- MIR18B (microRNA 18b): involved in, IMP PMID:24383669
- MIR302A (microRNA 302a): involved in, IMP (occurs in embryonic stem cell) PMID:22736612
- MIR518B (microRNA 518b): involved in, IMP PMID:24383669
- OSR1 (odd-skipped related transcription factor 1): involved in, ISS; IEA

Further genes annotated to more specific terms (33):
- ZEB1 (zinc finger E-box binding homeobox 1)
- FOXE3 (forkhead box E3)
- OVOL2 (ovo like zinc finger 2)
- MSX1 (msh homeobox 1)
- SPRY2 (sprouty RTK signaling antagonist 2)
- RHOB (ras homolog family member B)
- REG3G (regenerating family member 3 gamma)
- PAX4 (paired box 4)
- REG3A (regenerating family member 3 alpha)
- FOXJ2 (forkhead box J2)
- JAG1 (jagged canonical Notch ligand 1)
- GDF3 (growth differentiation factor 3)
- ACVRL1 (activin A receptor like type 1)
- HOXA7 (homeobox A7)
- EXTL3 (exostosin like glycosyltransferase 3)
- MMP9 (matrix metallopeptidase 9)
- SPRED1 (sprouty related EVH1 domain containing 1)
- NOTCH4 (notch receptor 4)
- MIR495 (microRNA 495)
- SPRED3 (sprouty related EVH1 domain containing 3)
- SPRY1 (sprouty RTK signaling antagonist 1)
- S1PR3 (sphingosine-1-phosphate receptor 3)
- MIR1-1 (microRNA 1-1)
- ZNF800 (zinc finger protein 800)
- MIR10A (microRNA 10a)
- IL13 (interleukin 13)
- MIR29B1 (microRNA 29b-1)
- SHOC2 (SHOC2 leucine rich repeat scaffold protein)
- DSG2 (desmoglein 2)
- VEGFA (vascular endothelial growth factor A)
- SPRED2 (sprouty related EVH1 domain containing 2)
- SRSF6 (serine and arginine rich splicing factor 6)
- STAT1 (signal transducer and activator of transcription 1)
